curly tail
Mus musculus (genes given as human orthologs), Harmonizome dataset MPO Gene-Phenotype Associations

a loop or corkscrew-like curl in the tail (Mammalian Phenotype Ontology, MP_0003051)

Link: http://www.informatics.jax.org/searches/Phat.cgi?id=MP:0003051
Set type: phenotype
Association: gene-phenotype associations from phenotyping studies of knockout mice
Measurement: association by various assays depending on phenotype

Genes (42):
CYP26A1 FKBP8 PLXNB2 SESTD1 NOTO CHUK TBXT RPL38 TBX1 TCF15 IFT54 TCEA1 SC5D VANGL2 ZEB1 SCRIB RPS7 SOX11 RC3H1 ZIC2 AEBP1 FZD3 GRHL3 DCHS1 IRF6
FAT4 GLCE MDFI MYSM1 PSEN1 TRAF4 GRHL2 KDM2B FGFR2 APAF1 PAX3 PLAGL1 FGF3 DLG1 LRP6 F2R BMPER
